Organism: Homo sapiens
Source: Probes & Drugs

Targets (8):
- ADRA1A (adrenoceptor alpha 1A): cellular pActivity 4.57
- ALDH1A1 (aldehyde dehydrogenase 1 family member A1): biochemical pActivity 4.5
- AR (androgen receptor): agonist; biochemical pActivity 9.66; drug target
- ESR1 (estrogen receptor 1): partial agonist
- HTR2B (5-hydroxytryptamine receptor 2B): cellular pActivity 4.66
- NR3C1 (nuclear receptor subfamily 3 group C member 1): biochemical pActivity 6.36; cellular pActivity 5.9
- PGR (progesterone receptor): biochemical pActivity 7.04
- SHBG (sex hormone binding globulin): biochemical pActivity 8.43

Compound: METHYLTESTOSTERONE
